Organism: Homo sapiens
Source: Harmonizome dataset COSMIC Cell Line Gene Mutation Profiles
Set type: cell line
Association: gene-cell line associations by mutation of gene in cell line
Measurement: gene mutation by data aggregation

Genes (212):
ADAMTS15, ADAMTS17, ADCY7, ADGRG4, ADTRP, AFF3, AJUBA, AKAP10, ALCAM, ANXA8L1, APOB, ARHGAP45, ASGR1, ASPM, ASXL1, AZGP1, C4A, C4B, CASKIN2, CASP1, CCDC175, CCDC92, CCR3, CDCP1, CDT1,
CEBPZ, CEL, CENPE, CEP83, CFAP184, CHEK2, CHRNA5, CLIP2, COL6A6, CORIN, CPA5, CRISPLD2, CSNK2B, CUL9, DGKG, DHRS7C, DHX33, DISC1, DNAH10, DNAH2, DNAJC3, DNASE1, DOCK9, DSP, DUOX1,
DUOX2, DUOXA1, DYRK1A, ELP2, EPB41L4A, ESRP1, EVA1A, EVX2, FAM178B, FAM86B2, FAM90A1, FN1, FUNDC2, GCLM, GCN1, GTF2H4, H4C4, HCLS1, HDAC9, HGSNAT, HIP1, HPS4, HRNR, HUNK, HYDIN,
IL17D, INPP5D, IRS1, KALRN, KIAA1671, KIDINS220, KIF3A, KIF7, KMT2C, KRABD5, KRT79, LRRN4, LTC4S, LYSMD1, MED14, MEGF6, MGAM, MIA2, MRGPRX1, MTHFD2, MUC16, MUC5AC, MUC5B, MYBPC1, MYLK4,
MYO7B, MYOM3, NAALADL1, NEBL, NF1, NFATC1, NLRP4, NLRP5, NOL6, NOMO2, NPSR1, NRSN1, NSD1, NUF2, OAS3, OBP2A, ODAD4, OR13A1, OR14A2, OR52E4, OR5M8, P2RX2, PARP10, PAX6, PCDHB12,
PCDHB3, PCK1, PCLO, PCMTD1, PCNX4, PCYT1A, PDCD11, PDCD6IP, PFAS, PICK1, PIGZ, PKD1L2, PLB1, PLEKHA7, PLEKHG4B, PLXNB3, POLR2A, PPA2, PPIG, PPP1R8, PRDM2, PRG4, PRKCG, PRKDC, PRPS1L1,
PRRC2A, PTEN, PTPN21, PTPN23, PTPRH, PUS7L, QTRT2, REM1, RHBDF1, RNASET2, RNF122, RNF213, RP1L1, RPS3, RYR2, SACK1H, SAFB, SDC3, SEPTIN10, SIK3, SLC25A26, SLC71A2, SNAI1, SPOCK3, SRMS,
ST6GALNAC5, STAB2, STAM2, STAT4, STEAP4, STK10, SUDS3, SVEP1, TM2D3, TMEM183A, TMEM209, TNFRSF17, TNFSF10, TNR, TOR2A, TP53, TRMT6, TRPC5, TRPM3, TSLIG1, TTN, UGT2B28, USH2A, VEZT, VNN2,
VRTN, WDR27, WDR7, WNT6, WRN, XIRP2, ZNF221, ZNF225, ZNF280C, ZNF343, ZP4, ZRSR2

Gene list: D-566MG
